Gene set: znf143
Organism: Homo sapiens
Source: Harmonizome dataset GeneRIF Biological Term Annotations
Set type: biological term
Association: gene-biological term associations from literature-supported statements describing functions of genes
Measurement: association by literature curation
zinc finger protein 143.  (NCBI Entrez Gene Database, 7702)

Genes (8):
- GPX1 (glutathione peroxidase 1)
- HCFC1 (host cell factor C1)
- TALDO1 (transaldolase 1)
- TFAM (transcription factor A, mitochondrial)
- THAP11 (THAP domain containing 11)
- TP73 (tumor protein p73)
- YY1 (YY1 transcription factor)
- ZNF143 (zinc finger protein 143)
